nerve fibre bundle defect
Danio rerio, Alliance of Genome Resources disease annotations

Identifier: DOID:5678
Synonyms: retinal nerve fiber bundle defects; retinal nerve fiber bundle deficiency
Parent terms: is a visual pathway disease; is a retinal disease; is a Vision Disorders
Evidence codes: IC inferred by curator

Associated genes (1):
- atxn7 (ataxin 7): implicated, IC PMID:30445451
